# TP53 16413492 CHIPPET HCT116 HUMAN

Organism: Homo sapiens
Source: ChEA3, literature ChIP-seq library
Content: genes bound by the factor in one published ChIP-seq study

Putative targets (365):
SLC25A21, GAS7, KAT2B, CDKAL1, RBPJ, METTL8, PHLDA3, LZTS1, AVPR1A, ADCY9, DKK3, FAF1, PDGFC, CDC50A, KLHDC4, CYP3A7, AGPS, ADAMTS3, STAU1, MLH1, ERBB4, SPG11, GPR39, MAPK9, ATOSA,
WDR17, MYBL1, ANKRD10, HGF, PARN, FGD3, GSN, PTGFRN, TLE1, GALNT11, MED18, SPTLC1, KIAA1958, ZNF251, ADORA2B, EEA1, BCL7B, UBP1, PCNX2, BICD2, VAT1L, MICA, SNX16, KCNN3, DENND2D,
SLC16A10, DLEU1, LHCGR, ZNRF3, LTBP1, ZCCHC2, ASTN2, CYP2A13, GNAI1, OR9K2, PTPN14, ITGAM, HIGD1A, CCSER2, PCNX1, AMZ1, NR1I2, PRKAG2, GADD45A, IER5, ALDH3A1, FANK1, CALD1, ZNF322, SNX5,
ARHGAP21, ZMAT3, CAMK2D, TIPE1, TRIM22, NEDD4L, FST, C12orf42, FGF1, CYP4F2, MAST2, BACH1, HNRNPA3, HS3ST1, CHN2, NAB1, COMMD1, MTHFD1L, SMARCB1, ZNF560, EIF2AK3, IFT74, CAMTA1, NR5A2, NMU,
FBXL20, PTPRO, CD36, SYT8, ACBD6, CA12, BPNT2, RABGAP1L, CCL23, RPS19, PCGF5, CFL1P1, ARNT2, TMEM181, ADRB1, SRSF3, CCDC51, CACNA1E, GARNL3, HSD17B3, WDR20, FAM177B, ENO1, STXBP5-AS1, PRDM1,
LYST, SPAG9, CEP170P1, ERVMER61-1, LASP1, RGS7, ANP32D, HS6ST2, HDAC9, PASD1, MS4A12, IRF2BP2, CDKN1A, WDR27, SIPA1L1, GML, S100A2, MYC, BBS12, GSPT1, NOTCH1, DNAH11, PARD3B, BRD1, EFR3A,
TRIM24, BCAS3, GPHN, TRIM55, AKR1D1, TCF7L2, ABCB9, OSBP, TNFAIP8, KITLG, COG2, AFF3, CD70, CCNG2, OR52K3P, UBR5, DDB2, TBX18, PRKCE, ANKRD11, AEBP2, GDNF, LGALS7, FIG4, MYOM1,
HAAO, GNAQ, RFX3, CHRNA6, CHD1, PDP1, SLC12A4, IFNAR1, PTGS2, CREBBP, PMVK, ATM, ARMC2, FBXO32, BIRC8, GALK2, ANK1, RECK, MARCHF10, CDC42EP3, NSMCE2, PRAG1, DYRK3, WNK1, NLGN1,
PRODH, LAMA2, IGBP1, MIPOL1, PRIM2, RPS27L, DTWD1, CHD2, GPC3, PPARGC1A, USP9X, ANAPC10, XXYLT1, MYO3B, BDP1, NHS, AEN, ACTN1, TGFA, CD200R1, FGF2, DESI2, SUSD1, PIAS2, TSGA10,
IL13RA1, NBPF12, CYP4F3, ATL1, PTK2, ARHGAP5, NOS1AP, NECTIN1, BCL2A1, NAV3, VIM, CLDN5, MAP2K6, BBS9, FAM162A, TP53TG1, MSH6, PCDH7, VTI1A, CLDN23, ALOX5, PHF14, SLITRK1, ASB7, TRIM29,
STARD4, KCNK17, KCNMA1, RRAD, DHX37, CADM1, CHST12, EFCAB3, S100A6, ARAP3, FAM91A1, NID2, SLC4A10, PUM1, KCNK1, KRTAP10-7, GTPBP3, USP34, BTG4, YJU2B, SORCS3, BAX, COL4A1, TPO, HELLS,
EHF, GNAS, LATS2, MDM4, AKAP10, CCN6, WSB1, NEO1, MYO1A, EDDM3A, RCL1, FBLN1, DCUN1D3, DHRS2, MICB, TBC1D5, RBL1, KCTD1, GRM5, CPN1, KPNA1, ARHGAP25, MARCO, SLC44A5, ATF3,
RUMY1, PDZD9, CBLC, CHCHD7, CCDC30, SLC28A3, ERN2, GAS6, SBF2, EBNA1BP2, MED4, PTPRM, UBE2F, SORCS2, PTPRE, AP3B2, KCNC2, STK10, SYNE1, ICOS, XPC, PCNA, PPFIBP1, DDIT4, ART5,
TLR3, PARG, NARF, CFTR, FAM20A, NCAPD2, CTNNA3, FRMD4A, DRAM1, PGPEP1, GALNT13, GRP, EDN2, COP1, SNCA, PLK2, RRM2B, INSIG2, CLEC2A, PCCA, NCK2, TSNARE1, OPTN, GCC2, APBB2,
ZNF365, KCNK2, SRGAP2, HSPA12A, TBC1D13, MSI2, PSTPIP2, CERS6, NR6A1, ZNF81, BNC2, LINC00589, ST3GAL1, VWA8, KLF3-AS1
